# HT55

Organism: Homo sapiens
Source: Harmonizome dataset Sanger Dependency Map Cancer Cell Line Proteomics
Set type: cell line
Association: gene-cell line associations by differential expression of genes across cell lines
Measurement: protein expression by mass spectrometry

cell line derived from Colorectal Carcinoma Tumour (Cell Model Passports, SIDM00541)

Higher abundance (100):
ACAA1 ACAA2 ACO1 ACSL5 ACTR10 ADA AK3 AKAP1 ALDH1B1 ALDH2 ALDH4A1 AMACR ARMC8 AUH CHDH CLPP CNNM4 COQ5 COQ7 COQ9 COX19 COX4I1 COX5A COX5B COX6A1
COX6C COX7A2 COX7C COXFA4 CTSZ DBR1 DENND2A DOCK6 EPS8L3 FXN GGH GLYR1 GNAS GTPBP6 HDHD3 HMGCS1 HMGCS2 HPDL HS1BP3 HSDL2 HSPE1 ITFG1 KAT7 KRT23 LBR
LLGL2 LRRC41 LY75 MARS2 MECR MFGE8 MRPL53 MRPS14 MRPS31 MRPS33 MRPS5 MT-CO2 MTIF3 MYO1D NDUFA12 NDUFA7 NDUFB1 NDUFS6 NDUFV2 NECTIN3 NEK9 NOTCH1 PDF PDHB PDK3
PDSS2 PGAM5 POF1B PREB PRKAR2A PTCD3 PTGES2 PUS1 RABGAP1L RALY RRM2 SLC12A2 SLC16A1 SORL1 STARD9 STX16 SUCLA2 SUCLG1 SYNE2 TFAM TIMM44 TST UBA3 VAPB WARS2

Lower abundance (100):
CASP8 CSE1L HDLBP NISCH COPS4 CLASP2 COPB1 GLCE TWF2 TRIM65 TSEN34 HMGN3-AS1 HYPK RPS10P5 DCTN1 DCUN1D1 OGFR SEPHS1P7 KIAA1143 LRRC34 SRP54 SLC4A1AP PPP6C ASCL3 SSU72
TXLNA NCAPD2 RPS27 TRIM47 USP14 PPID BAG6 DYNC1LI1 CHST14 SRP72 RFC5 RPL35A OTUB1 ATP6V1C1 RPL8 BZW1 NDE1 PTK2 LAMA1 GART NMT1 CSNK2B RNF20 EEF1B2 KRABD3
HERC1 BLM NEMF DCAF7 BLVRA TUBB AIMP2 PPP2R5E PSMC2 S100A13 HMGN3 RPLP0 EIF4G1 PCID2 GOLPH3 EIF2A CUL1 COX11 EHD1 EEF1G EEF1D HEATR3 DSTN OSBPL9 ELP5
MRPS6 PNRC1 NAA25 NCK1 TMA16 DERA GPATCH3 RPL28 ALDOA DCUN1D5 UBE2K ANXA6 PSMB1 PSMD12 PEX6 MCMBP GNPNAT1 EEF1E1 COPA HSPA4 CIROZ GRK6 RPS10 COPB2 SPAG9

Link: https://cellmodelpassports.sanger.ac.uk/passports/SIDM00541
